# NAD binding

Organism: Arabidopsis thaliana
Source: Gene Ontology annotations
Aspect: molecular function
Evidence codes: IBA biological aspect of ancestor; IDA direct assay; IEA electronic annotation; TAS traceable author statement

Binding to nicotinamide adenine dinucleotide, a coenzyme involved in many redox and biosynthetic reactions; binding may be to either the oxidized form, NAD+, or the reduced form, NADH.

Genes annotated directly (13):
- ALDH5F1 (aldehyde dehydrogenase 5F1): enables, IDA PMID:10955999
- NUDT5 (nudix hydrolase homolog 5): enables, IBA
- GAPB (glyceraldehyde-3-phosphate dehydrogenase B subunit): enables, IEA; IBA
- NUDT8 (nudix hydrolase homolog 8): enables, IBA
- NUDT10 (nudix hydrolase homolog 10): enables, IDA PMID:15878881; IBA
- GAPA (glyceraldehyde 3-phosphate dehydrogenase A subunit): enables, IDA PMID:16258009; IDA PMID:17947231; IDA PMID:22514274; IEA; 1 more
- AXS1 (UDP-D-apiose/UDP-D-xylose synthase 1): enables, IDA PMID:12969423
- GME (GDP-D-mannose 3',5'-epimerase): enables, TAS PMID:12954627; IEA
- NUDT6 (nudix hydrolase homolog 6): enables, IDA PMID:15878881; IBA
- NUDT2 (nudix hydrolase homolog 2): enables, IDA PMID:15878881; IBA
- NUDT7 (MutT/nudix family protein): enables, IDA PMID:15878881; IBA
- GPDHC1 (6-phosphogluconate dehydrogenase family protein): enables, TAS PMID:16415206; IEA
- GAPA-2 (glyceraldehyde 3-phosphate dehydrogenase A subunit 2): enables, IEA; IBA

Genes annotated directly: enables, IEA (54):
- AN (NAD(P)-binding Rossmann-fold superfamily protein)
- AT1G14810 (semialdehyde dehydrogenase family protein)
- AT1G18270 (ketose-bisphosphate aldolase class-II family protein)
- AT1G24360 (NAD(P)-binding Rossmann-fold superfamily protein)
- AT1G71170 (6-phosphogluconate dehydrogenase family protein)
- AT1G71180 (6-phosphogluconate dehydrogenase family protein)
- AT1G72190 (D-isomer specific 2-hydroxyacid dehydrogenase family protein)
- AT1G79870 (D-isomer specific 2-hydroxyacid dehydrogenase family protein)
- AT2G04440 (MutT/nudix family protein)
- AT2G19940 (Putative N-acetyl-gamma-glutamyl-phosphate reductase)
- AT2G45630 (D-isomer specific 2-hydroxyacid dehydrogenase family protein)
- AT3G01010 (UDP-glucose/GDP-mannose dehydrogenase family protein)
- AT3G07690 (6-phosphogluconate dehydrogenase family protein)
- AT3G19480 (D-3-phosphoglycerate dehydrogenase)
- AT4G20930 (6-phosphogluconate dehydrogenase family protein)
- AT4G29120 (6-phosphogluconate dehydrogenase family protein)
- AT5G14590 (Isocitrate/isopropylmalate dehydrogenase family protein)
- AT5G28310 (NAD(P)-binding Rossmann-fold superfamily protein)
- CI51 (51 kDa subunit of complex I)
- cICDH (cytosolic NADP+-dependent isocitrate dehydrogenase)
- EDA9 (D-3-phosphoglycerate dehydrogenase)
- FDH (formate dehydrogenase)
- GAPC1 (glyceraldehyde-3-phosphate dehydrogenase C subunit 1)
- GAPC2 (glyceraldehyde-3-phosphate dehydrogenase C2)
- GAPCP-1 (glyceraldehyde-3-phosphate dehydrogenase of plastid 1)
- GAPCP-2 (glyceraldehyde-3-phosphate dehydrogenase of plastid 2)
- GLY1 (NAD-dependent glycerol-3-phosphate dehydrogenase family protein)
- GLYR1 (glyoxylate reductase 1)
- GLYR2 (glyoxylate reductase 2)
- GPDHp (NAD-dependent glycerol-3-phosphate dehydrogenase family protein)
- HDH (histidinol dehydrogenase)
- HPR (hydroxypyruvate reductase)
- HPR3 (D-isomer specific 2-hydroxyacid dehydrogenase family protein)
- ICDH (isocitrate dehydrogenase)
- IDH-V (isocitrate dehydrogenase V)
- IDH-VI (isocitrate dehydrogenase VI)
- IMD1 (isopropylmalate dehydrogenase 1)
- IMD2 (isopropylmalate dehydrogenase 2)
- IMD3 (isopropylmalate dehydrogenase 3)
- NAD-ME1 (NAD-dependent malic enzyme 1)
- NAD-ME2 (NAD-dependent malic enzyme 2)
- nad7 (NADH dehydrogenase subunit 7)
- NADP-ME1 (NADP-malic enzyme 1)
- NADP-ME2 (NADP-malic enzyme 2)
- NADP-ME3 (NADP-malic enzyme 3)
- NADP-ME4 (NADP-malic enzyme 4)
- ndhH (NADH dehydrogenase subunit 7)
- PARP1 (poly(ADP-ribose) polymerase 2)
- PGDH (D-3-phosphoglycerate dehydrogenase)
- SRT2 (sirtuin 2)
- UDG4 (UDP-glucose 6-dehydrogenase family protein)
- UGD1 (UDP-glucose dehydrogenase 1)
- UGD2 (UDP-glucose 6-dehydrogenase family protein)
- UGD3 (UDP-glucose 6-dehydrogenase family protein)

Further genes annotated to more specific terms (16):
AK-HSDH I, AT1G15710, AT3G15290, AT5G34930, AT5G60280, UXS5, UXS4, AT2G28755, AUD1, SRT1, AIM1, UXS1, MFP2, AK-HSDH II, UXS6, UXS3

Identifier: GO:0051287
Synonyms: nicotinamide adenine dinucleotide binding
Parent terms: is a adenyl nucleotide binding
Child terms with annotated genes: NAD+ binding (18)
